FZD9
Homo sapiens, miEAA, miRTarBase mature

microRNAs (69):
hsa-miR-20a-5p, hsa-miR-520c-3p, hsa-miR-1270, hsa-miR-520d-3p, hsa-miR-372-3p, hsa-miR-520a-3p, hsa-miR-4263, hsa-miR-3609, hsa-miR-922, hsa-miR-93-5p, hsa-miR-4458, hsa-miR-4735-5p, hsa-miR-3606-3p, hsa-miR-98-5p, hsa-miR-6838-5p, hsa-miR-513c-3p, hsa-miR-202-3p, hsa-miR-520e-3p, hsa-miR-520b-3p, hsa-miR-138-1-3p, hsa-let-7f-5p, hsa-miR-195-5p, hsa-miR-3662, hsa-miR-27a-3p, hsa-let-7i-5p,
hsa-miR-526b-3p, hsa-miR-4500, hsa-miR-302a-3p, hsa-let-7b-5p, hsa-miR-519d-3p, hsa-miR-302d-3p, hsa-miR-302e, hsa-miR-513a-3p, hsa-miR-3681-3p, hsa-miR-373-3p, hsa-miR-3129-3p, hsa-miR-128-3p, hsa-miR-4738-3p, hsa-let-7a-5p, hsa-miR-27b-3p, hsa-miR-15b-5p, hsa-miR-17-5p, hsa-let-7d-5p, hsa-miR-7852-3p, hsa-miR-3675-3p, hsa-miR-302b-3p, hsa-miR-106a-5p, hsa-miR-2278, hsa-let-7c-5p, hsa-let-7g-5p,
hsa-miR-106b-5p, hsa-miR-424-5p, hsa-miR-576-5p, hsa-miR-16-5p, hsa-miR-302c-3p, hsa-miR-15a-5p, hsa-miR-4796-3p, hsa-miR-6730-5p, hsa-miR-216a-3p, hsa-let-7e-5p, hsa-miR-5700, hsa-miR-4639-5p, hsa-miR-4502, hsa-miR-216b-5p, hsa-miR-497-5p, hsa-miR-5583-5p, hsa-miR-548ah-5p, hsa-miR-154-5p, hsa-miR-20b-5p
